Relations of Saccharomyces cerevisiae REC114 in curated interaction databases, through Pathway Commons

REC114 interacts with MEI4 (IntAct/BioGRID) [PMID 14992724, 16783010, 17558514].
REC114 is in a complex with MEI4 (IntAct) [PMID 14681455].